Organism: Danio rerio
Source: FishEnrichr library GO Biological Process 2018
Set type: genes annotated to a Gene Ontology biological process

Genes (16):
- anln (anillin, actin binding protein)
- apol1 (apolipoprotein L1)
- cd2ap (CD2 associated protein)
- crb2b (crumbs cell polarity complex component 2b)
- ctnnb1 (catenin beta 1)
- dnm2b (dynamin 2b)
- glcci1a (glucocorticoid induced 1a)
- inf2 (inverted formin 2)
- iqgap2 (IQ motif containing GTPase activating protein 2)
- myh9a (myosin, heavy chain 9a, non-muscle)
- myo1ea (myosin IEa)
- myo1eb (myosin IEb)
- nphs1 (NPHS1 adhesion molecule, nephrin)
- prkceb (protein kinase C, epsilon b)
- thsd7aa (thrombospondin, type I, domain containing 7Aa)
- tmem234 (transmembrane protein 234)

Gene list: glomerular filtration (GO:0003094)
